# Hamartoma (HP:0010566)

Organism: Homo sapiens
Source: Enrichr library Human Phenotype Ontology
Set type: genes associated with a phenotype
Resource: http://www.human-phenotype-ontology.org/

Genes (29):
STK11, SDHC, PTEN, SDHD, OFD1, FGFR3, TSC1, BRAF, CDC73, DIS3L2, KRT1, AKT1, PTCH1, GLI3, SDHB, SUFU, KLLN, NF1, TFAP2A, PIK3CA, CDKN1B, SMAD4, KRT10, NF2, TSC2,
APC, PTCH2, SOX2, NRAS
